Organism: Mus musculus
Source: Enrichr library KOMP2 Mouse Phenotypes 2022
Set type: genes associated with a phenotype
Resource: https://www.mousephenotype.org/

Genes (10):
Arl16 Atp1a1 Cfap57 Fbxl3 Flt3 Jam3 Kif16b Lmod3 Nuggc P3h1

Set: Abnormal Skeletal Muscle Morphology (MP:0000759)
